Gene list: PMC6008400-41416 2018 89 MOESM1 ESM.docx-0-MYB MYB
Species: Homo sapiens
Database: Enrichr library Rummagene transcription factors
Study: PMC6008400
Set type: gene sets mined from supplementary tables of open-access papers
Resource: https://rummagene.com/

Genes (13):
- AKT3 (AKT serine/threonine kinase 3)
- ATM (ATM serine/threonine kinase)
- BRAF (B-Raf proto-oncogene, serine/threonine kinase)
- BRCA2 (BRCA2 DNA repair associated)
- ERBB3 (erb-b2 receptor tyrosine kinase 3)
- FOXA1 (forkhead box A1)
- FOXC1 (forkhead box C1)
- GATA3 (GATA binding protein 3)
- LYN (LYN proto-oncogene, Src family tyrosine kinase)
- PIK3CA (phosphatidylinositol-4,5-bisphosphate 3-kinase catalytic subunit alpha)
- PIK3R1 (phosphoinositide-3-kinase regulatory subunit 1)
- PIN1 (peptidylprolyl cis/trans isomerase, NIMA-interacting 1)
- TAB2 (TGF-beta activated kinase 1 (MAP3K7) binding protein 2)
